Compound: GSK2186269A
Species: Homo sapiens
Database: Probes & Drugs

Targets (4):
- FER (FER tyrosine kinase): inhibitor; biochemical pActivity 6.04
- IGF1R (insulin like growth factor 1 receptor): inhibitor; biochemical pActivity 6.02
- INSR (insulin receptor): inhibitor; biochemical pActivity 6.31
- JAK2 (Janus kinase 2): inhibitor; biochemical pActivity 5.95
